Ccdc90b
Mus musculus, miEAA, miRTarBase mature

microRNAs (3):
mmu-miR-344d-3p, mmu-miR-410-3p, mmu-miR-344e-3p
